PD227480
Homo sapiens, Probes & Drugs

Targets (19):
- BLM (BLM RecQ like helicase): biochemical pActivity 4.5
- FFP: biochemical pActivity 4.25
- KDM4E (lysine demethylase 4E): biochemical pActivity 4.6
- LMNA (lamin A/C): biochemical pActivity 4.45
- MEN1 (menin 1): biochemical pActivity 4.72
- RORC (RAR related orphan receptor C): biochemical pActivity 4.8
- TDP1 (tyrosyl-DNA phosphodiesterase 1): biochemical pActivity 5.4
- RAD51 (RAD51 recombinase): biochemical pActivity 4.99
- RECQL (RecQ like helicase): biochemical pActivity 4.6
- TP53 (tumor protein p53): biochemical pActivity 4.6
- GAA (alpha glucosidase): biochemical pActivity 4.4
- MAPT (microtubule associated protein tau): biochemical pActivity 4.85
- POLB (DNA polymerase beta): biochemical pActivity 4.6
- TGR: biochemical pActivity 4.7
- PTPN11 (protein tyrosine phosphatase non-receptor type 11): biochemical pActivity 4.9
- DNAB: biochemical pActivity 4.82
- L3MBTL1 (L3MBTL histone methyl-lysine binding protein 1): biochemical pActivity 4.8
- FBXO3 (F-box protein 3): biochemical pActivity 6.4
- KMT2A (lysine methyltransferase 2A): biochemical pActivity 4.72
